# regulation of nitrogen utilization

Organism: Candidozyma auris
Source: Gene Ontology annotations
Aspect: biological process
Evidence codes: IEA electronic annotation

Any process that modulates the frequency, rate or extent of nitrogen utilization.

Genes annotated directly (1):
- B9J08_003822: acts upstream of or within, IEA

Identifier: GO:0006808
Parent terms: is a regulation of response to nutrient levels
Regulates: regulates nitrogen utilization
